# Migraine - clinic-based

Organism: Homo sapiens
Source: Harmonizome dataset GWAS Catalog SNP-Phenotype Associations
Set type: phenotype
Association: gene-phenotype associations by manual GWAS curation
Measurement: genetic association by data aggregation from genome-wide association and other genetic association studies

Genes (23):
- ASTN2 (astrotactin 2)
- TRPM8 (transient receptor potential cation channel subfamily M member 8)
- FBN2 (fibrillin 2)
- MEF2D (myocyte enhancer factor 2D)
- HAUS1 (HAUS augmin like complex subunit 1)
- FHL5 (four and a half LIM domains 5)
- SUGCT (succinyl-CoA:glutarate-CoA transferase)
- LRP1 (LDL receptor related protein 1)
- LOC102723445 (uncharacterized LOC102723445)
- PHACTR1 (phosphatase and actin regulator 1)
- KANK1 (KN motif and ankyrin repeat domains 1)
- CDH4 (cadherin 4)
- CDH13 (cadherin 13)
- SV2C (synaptic vesicle glycoprotein 2C)
- PHF20 (PHD finger protein 20)
- RABGAP1L (RAB GTPase activating protein 1 like)
- SORBS1 (sorbin and SH3 domain containing 1)
- PTPRD (protein tyrosine phosphatase receptor type D)
- COX7B2 (cytochrome c oxidase subunit 7B2)
- SMYD3 (SET and MYND domain containing 3)
- FOXP1 (forkhead box P1)
- STK10 (serine/threonine kinase 10)
- CASZ1 (castor zinc finger 1)

Link: https://www.ebi.ac.uk/gwas/search?query=Migraine - clinic-based
